oleic acid
Homo sapiens, DSigDB

Evidence: text mining of abstracts

Genes named with it (147):
- ABCA1 (ATP binding cassette subfamily A member 1): PMID 23178928, 22350662, 23800855, 23800855, 22074701, 24769730
- ABCG8 (ATP binding cassette subfamily G member 8): PMID 21855652, 21855652, 21181463, 21181463, 23404124, 19443194
- ACACA (acetyl-CoA carboxylase alpha): PMID 22980659, 21570270, 20607344, 22457791, 21167835, 21855652
- ACHE (acetylcholinesterase (Yt blood group)): PMID 21510637, 23642191, 24081685, 22884490, 24531296, 21939219
- ACKR5 (atypical chemokine receptor 5): PMID 24662749, 24662749, 22111040, 22152380, 21337733, 22426621
- ACSL1 (acyl-CoA synthetase long chain family member 1): PMID 20620995, 24102504, 21586696, 23902784, 20798351, 23991914
- ALB (albumin): PMID 20626566, 23849811, 24911385, 23958344, 24463545, 22540099
- APOBEC3B (apolipoprotein B mRNA editing enzyme catalytic subunit 3B): PMID 21741084, 21741084, 23056264, 23056264, 22773878, 22773878
- APP (amyloid beta precursor protein): PMID 21036142, 24548007, 21184792, 21040071, 22198657
- APRT (adenine phosphoribosyltransferase): PMID 23201305, 24286368, 22292039, 22623960, 21896918
- ARTN (artemin): PMID 20626566, 24836198, 23124096, 22046257, 20805226
- ATP1B1 (ATPase Na+/K+ transporting subunit beta 1): PMID 20428079, 20659892, 22710125, 23389109, 20957679, 22074701
- ATP8A2 (ATPase phospholipid transporting 8A2): PMID 23384946, 21342606, 20510172, 20888904, 22074701, 21561434
- AURKB (aurora kinase B): PMID 20022347, 20022347, 24876224, 22824753, 22434039, 23701715
- BBS9 (Bardet-Biedl syndrome 9): PMID 22370951, 23384946, 21216665, 23871372, 21829156, 20590532
- BCL2 (BCL2 apoptosis regulator): PMID 20053771, 24128685, 23026405, 23440052, 24769730, 20970330
- BDNF-AS (BDNF antisense RNA): PMID 24071781, 23304508, 19969506, 23289548, 22911773, 21851229
- CASP3 (caspase 3): PMID 21467672, 23588432, 20153620, 20571616, 21135750, 21966886
- CASP8 (caspase 8): PMID 20421971, 19413889, 21760826, 20128807, 22198657
- CAV3 (caveolin 3): PMID 23665238, 23593340, 24090054, 24471656, 19443194
- CBL (Cbl proto-oncogene): PMID 21113965, 22051054, 20403648, 23991827, 23958344, 23392251
- CBS (cystathionine beta-synthase): PMID 20348317, 19788556, 23104360, 20467812, 21602361, 21152982
- CBX8 (chromobox 8): PMID 21545109, 20660502, 22310459, 24680601, 24680601
- CCK (cholecystokinin): PMID 21310831, 22313587, 23656469, 20352619, 23376733
- CEBPZ (CCAAT enhancer binding protein zeta): PMID 23751795, 22628618, 21179554, 21957486, 21691070, 21078775
- CFB (complement factor B): PMID 24385354, 22414887, 24784732, 24751016, 24737430, 23898678
- CPT1A (carnitine palmitoyltransferase 1A): PMID 22223579, 23440052, 20524206, 22748806, 24327170, 20837491
- CROT (carnitine O-octanoyltransferase): PMID 19944735, 24429134, 20334412, 20600571, 24341743
- CSN2 (casein beta): PMID 24563589, 19893499, 22072343, 22282615, 23761645, 20377218
- CX3CR1 (C-X3-C motif chemokine receptor 1): PMID 21778222, 21778222, 22029844, 22560300, 23604552, 23604552
- CYCS (cytochrome c, somatic): PMID 21988913, 20970330, 22923370, 23988748, 23106698, 20635852
- CYGB (cytoglobin): PMID 24417377, 20075076, 20629947, 21171964, 22940225, 21771665
- CYLD (CYLD lysine 63 deubiquitinase): PMID 20671777, 24734620, 24021721, 21456158, 21351177, 20490946
- CYP2C8 (cytochrome P450 family 2 subfamily C member 8): PMID 20629947, 20629947, 22940225, 22940225, 22331994, 22331994
- CYREN (cell cycle regulator of NHEJ): PMID 23187310, 20528086, 20662645, 23375117, 22763949, 24290697
- DDR2 (discoidin domain receptor tyrosine kinase 2): PMID 20680188, 20111021, 20111021, 21561434, 21561434, 24958635
- DECR1 (2,4-dienoyl-CoA reductase 1): PMID 23429921, 20972732, 23988748, 23957303, 23106698, 21893366
- DGAT1 (diacylglycerol O-acyltransferase 1): PMID 23103975, 23311514, 20805092, 20805092, 21415123, 21476438
- DGAT2 (diacylglycerol O-acyltransferase 2): PMID 20805092, 24953780, 21680734, 23440052, 22748069, 20524206
- DHFR (dihydrofolate reductase): PMID 21167835, 22018000, 22748806, 23395669, 20097509, 20097509
- DSC2 (desmocollin 2): PMID 21723268, 20690649, 24144375, 21302147, 22481142, 21035502
- ECD (ecdysoneless cell cycle regulator): PMID 23886345, 24533828, 24840716, 23148724, 23111956, 24370114
- EDN1 (endothelin 1): PMID 20497708, 20497708, 21933626, 20559307, 20559307
- ELOVL5 (ELOVL fatty acid elongase 5): PMID 20130882, 23551501, 20863572, 20863572, 22293348, 24184513
- EPHB2 (EPH receptor B2): PMID 23855826, 22465903, 22075778, 21862612, 24674717
- FAAH (fatty acid amide hydrolase): PMID 24413323, 20660502, 22029844, 20951563, 24191036
- FABP1 (fatty acid binding protein 1): PMID 20821618, 23169100, 22713574, 23065214, 21507897, 21896918
- FABP4 (fatty acid binding protein 4): PMID 22912462, 23751795, 21489952, 23620084, 25016691, 22218833
- FABP7 (fatty acid binding protein 7): PMID 21938553, 21938553, 21226535, 20821618, 23658011, 23169100
- FADS1 (fatty acid desaturase 1): PMID 25008545, 22057664, 22057664, 21423649, 21045174, 24309099
- FADS2 (fatty acid desaturase 2): PMID 21822942, 21188349, 21681491, 23551501, 21653892, 23273456
- FFAR1 (free fatty acid receptor 1): PMID 24576779, 20573884, 19758793, 22332921, 22332921, 21575602
- FFAR4 (free fatty acid receptor 4): PMID 20573884, 24844436, 22282525, 21862612, 23341498, 24674717
- GCG (glucagon): PMID 21029303, 23890859, 22871340, 22871340, 20529882, 22807616
- GCK (glucokinase): PMID 20628023, 24349086, 21330637, 21613229, 19914662, 23344235
- GINS1 (GINS complex subunit 1): PMID 20590532, 22497525, 21918718, 23403305, 20607344, 20356977
- GJA1 (gap junction protein alpha 1): PMID 22927034, 22815849, 24305185, 22934026, 22934026
- GLI2 (GLI family zinc finger 2): PMID 21457462, 24662749, 20937316, 22045487, 21745629, 22442634
- GP6 (glycoprotein VI platelet): PMID 21486455, 21486455, 20006584, 23602336, 23031491, 23031491
- GPX1 (glutathione peroxidase 1): PMID 22521527, 20554629, 22654592, 22659048, 23079668, 24575132
- GYPE (glycophorin E (MNS blood group)): PMID 24885547, 22331994, 24056123, 24056123, 24104695, 24104695
- HBB (hemoglobin subunit beta): PMID 24079284, 23741386, 22201611, 20923491, 21859401, 22569435
- HPD (4-hydroxyphenylpyruvate dioxygenase): PMID 21205207, 20349267, 22434039, 19922427, 21273596, 20600571
- HSD11B1 (hydroxysteroid 11-beta dehydrogenase 1): PMID 24267039, 24988346, 24988179, 24115226, 24863413, 23800855
- HSD17B6 (hydroxysteroid 17-beta dehydrogenase 6): PMID 21735127, 23455621, 23443911, 23359794, 21300801, 23497220
- ICAM1 (intercellular adhesion molecule 1): PMID 20451511, 24098682, 23933981, 22295531, 22295531, 22333058
- IGFBP1 (insulin like growth factor binding protein 1): PMID 23550153, 22475139, 22027686, 22027686, 22027686, 23713576
- IGLL3P (immunoglobulin lambda like polypeptide 3, pseudogene): PMID 21153644, 22497457, 23831436, 20138782, 22843840, 23000367
- IL10 (interleukin 10): PMID 22152812, 23635681, 22106967, 24238513, 20440721, 21874330
- IL1B (interleukin 1 beta): PMID 20663306, 20663306, 20819547, 19910642, 20931796, 19913495
- IL6 (interleukin 6): PMID 21116409, 19965584, 20822783, 23823829, 22447386, 22447386
- INS (insulin): PMID 22254015, 24936727, 23077001, 22124950, 21707097, 23392774
- IRF6 (interferon regulatory factor 6): PMID 20451511, 22504132, 23855826, 22080018, 23470626, 20888423
- ISYNA1 (inositol-3-phosphate synthase 1): PMID 21750264, 22871340, 22871340, 22871340, 24090054, 21325047
- ITS: PMID 22440399, 23539353, 20348316, 23439264, 22864562, 23569763
- LALBA (lactalbumin alpha): PMID 20186341, 19968717, 24408789, 20232795, 20053771, 21423701
- LBR (lamin B receptor): PMID 22083273, 22071242, 23028854, 20204456, 21035502
- LCN1 (lipocalin 1): PMID 22114038, 23569790, 24115226, 21957203, 20838519, 21153811
- LCN2 (lipocalin 2): PMID 23640923, 23640923, 23823829, 22932187, 24818605, 24818605
- LDHA (lactate dehydrogenase A): PMID 20355517, 22447386, 22447386, 21478434, 21571261, 20804650
- LEP (leptin): PMID 22031167, 22124950, 23855826, 23550153, 20413879, 21572650
- LGALS13 (galectin 13): PMID 20067270, 24191156, 24858573, 22041902, 24408529
- LINC01194 (long independently transcribed non-coding RNA 1194): PMID 24267039, 22114038, 23888318, 23973433, 22995716, 24739215
- LIPE (lipase E, hormone sensitive type): PMID 22113022, 19615880, 20619625, 20525346, 24022867, 22815385
- LPL (lipoprotein lipase): PMID 21489952, 20607344, 23065214, 22977275, 22923472, 20628023
- LYZ (lysozyme): PMID 23580643, 20977665, 20735022, 21081284, 20227419, 21527322
- MAPK3 (mitogen-activated protein kinase 3): PMID 24083967, 19786068, 24824025, 23792031, 23792031, 23209347
- MMP9 (matrix metallopeptidase 9): PMID 22111040, 23332799, 21575602, 21575602, 23867444, 21142123
- MMVP1 (myxomatous mitral valve prolapse 1): PMID 20363734, 20063116, 23620586, 24632852, 24107614
- MPO (myeloperoxidase): PMID 21609556, 21988913, 21598776, 22654592, 21717466, 22126036
- MPP2 (MAGUK p55 scaffold protein 2): PMID 20069570, 22350662, 22332921, 19931418, 21859708, 20063116
- MTOR (mechanistic target of rapamycin kinase): PMID 24563589, 23247575, 22932212, 22058427, 24726883, 23275648
- NFKB1 (nuclear factor kappa B subunit 1): PMID 20143175, 19874203, 22295531, 20032992, 20369226, 20022932
- NFKB2 (nuclear factor kappa B subunit 2): PMID 20410248, 24580770, 22333058, 22038684, 20369226, 20410017
- NUCB2 (nucleobindin 2): PMID 24936727, 22313587, 23429921, 21711508, 22529526, 23275648
- OPTN (optineurin): PMID 19446534, 22152812, 23499846, 23064746, 23775588, 20668899
- PAH (phenylalanine hydroxylase): PMID 22930186, 20538307, 20022168, 20926106, 24404158, 20417518
- PARP2 (poly(ADP-ribose) polymerase 2): PMID 21760826, 20970330, 22961439, 24080825, 23102656, 24608675
- PGD (phosphogluconate dehydrogenase): PMID 20363834, 23800855, 20385813, 21792736, 24327170, 24773344
- PHETA1 (PH domain containing endocytic trafficking adaptor 1): PMID 21342190, 21191617, 20420851, 19944735, 20658340, 22112914
- PLA2G1B (phospholipase A2 group IB): PMID 22486770, 24070020, 24678250, 23102656, 23102656, 21417548
- PLA2G4A (phospholipase A2 group IVA): PMID 23820557, 22486770, 23700240, 23102656, 21417548
- PLIN1 (perilipin 1): PMID 22980659, 20661576, 22980652, 21489952, 24587346, 22063271
- PLIN2 (perilipin 2): PMID 20661576, 24253218, 22980652, 22506128, 21781051, 24587346
- PLXNA3 (plexin A3): PMID 21473801, 22417521, 24799210, 24361970, 25059039, 20492148
- PNPLA2 (patatin like domain 2, triacylglycerol lipase): PMID 23546556, 23886488, 23886488, 24525903, 23220585, 21148142
- PNPLA3 (patatin like domain 3, 1-acylglycerol-3-phosphate O-acyltransferase): PMID 24680680, 23654101, 22031167, 23550153, 24616482, 21208487
- POLD4 (DNA polymerase delta 4, accessory subunit): PMID 22923867, 23855826, 23859869, 20970330, 23275648, 21745629
- POMC (proopiomelanocortin): PMID 20863534, 24631300, 20714328, 20478061, 21862612, 24424035
- PPARA (peroxisome proliferator activated receptor alpha): PMID 20403648, 24959837, 23376733, 23967745, 20006574, 19908022
- PPARG (peroxisome proliferator activated receptor gamma): PMID 23654101, 20671947, 24824025, 19804838, 22448277, 23553837
- PRDX2 (peroxiredoxin 2): PMID 20659892, 22710125, 23435098, 23859869, 23908993, 24427951
- PRRT2 (proline rich transmembrane protein 2): PMID 21325047, 19924462, 19843871, 20805226, 20937260, 20617371
- PRSS3 (serine protease 3): PMID 22717659, 22967518, 21487924, 24139905, 24879935, 22417420
- PTGS1 (prostaglandin-endoperoxide synthase 1): PMID 23333095, 24370448, 22080018, 22442634, 21314942, 21417548
- PTK2B (protein tyrosine kinase 2 beta): PMID 24070020, 20006364, 21939637, 22075778, 24736893
- PTPN1 (protein tyrosine phosphatase non-receptor type 1): PMID 23942421, 22124950, 22124950, 24107614, 24107614
- PVALB (parvalbumin): PMID 22628302, 23947814, 19969506, 21171964, 23416443
- REG3A (regenerating family member 3 alpha): PMID 22465628, 24456392, 23300309, 20607344, 22058427, 21478406
- RHO (rhodopsin): PMID 21156089, 21531481, 23494041, 22197498, 21345991, 20598021
- RNASEH2A (ribonuclease H2 subunit A): PMID 20822783, 22644775, 22676405, 22045487, 21745629, 24736893
- ROS1 (ROS proto-oncogene 1, receptor tyrosine kinase): PMID 24129846, 23588432, 23542747, 21561434, 20600571, 20876761
- SAMD12 (sterile alpha motif domain containing 12): PMID 23339904, 20473962, 24006806, 23260270, 24650615, 21780546
- SCD (stearoyl-CoA desaturase): PMID 23318055, 21664496, 20828382, 20590532, 22497525, 23775588
- SELPLG (selectin P ligand): PMID 24530992, 21809446, 19833506, 23345568, 20722302, 23645468
- SERPINB2 (serpin family B member 2): PMID 21330637, 21330637, 24559846, 24149444, 24149444
- SLC25A16 (solute carrier family 25 member 16): PMID 23796579, 23128671, 19810725, 22491242, 20818962, 22906305
- SLC25A20 (solute carrier family 25 member 20): PMID 21865741, 24036166, 23359794, 24587285, 24056123, 24534255
- SLC2A4 (solute carrier family 2 member 4): PMID 20143175, 21167835, 20848165, 20805226, 23866690
- SLC52A2 (solute carrier family 52 member 2): PMID 24679249, 23649297, 22699413, 25063164, 20297677, 22466357
- SLC7A1 (solute carrier family 7 member 1): PMID 22002251, 22209019, 21630577, 21598776, 20699560, 21216531
- SNRPB (small nuclear ribonucleoprotein polypeptides B and B1): PMID 24494491, 20863534, 23488169, 22244970, 22320699, 22204889
- SNRPN (small nuclear ribonucleoprotein polypeptide N): PMID 20661576, 24587346, 22063271, 23566650, 21478406, 21478406
- SOD1 (superoxide dismutase 1): PMID 20420579, 21511896, 24333844, 21736706, 21963596, 23113026
- SREBF1 (sterol regulatory element binding transcription factor 1): PMID 24481861, 24719886, 20607344, 20440721, 22152380, 22972520
- TAOK1 (TAO kinase 1): PMID 24524266, 22984582, 22037580, 24732014, 19932165
- TAS2R62P (taste 2 receptor member 62, pseudogene): PMID 21215650, 22168302, 21681577, 22203212, 20707910, 22878160
- TBX1 (T-box transcription factor 1): PMID 21315368, 23769305, 21454943, 20000460, 24035797, 22564129
- TLR4 (toll like receptor 4): PMID 23583568, 23583568, 23334216, 23334216, 24662749, 24662749
- TNF (tumor necrosis factor): PMID 20451511, 22340478, 21903399, 23334216, 19874203, 19874203
- TP53 (tumor protein p53): PMID 23875779, 21691070, 24209504, 24120424, 20525221
- TPM3 (tropomyosin 3): PMID 24734619, 20877853, 20355621, 21127258, 21181463, 20407020
- TRAPPC9 (trafficking protein particle complex subunit 9): PMID 21584757, 22348439, 20598717, 19650956, 20045175, 22621160
- TSC1 (TSC complex subunit 1): PMID 20442313, 21703185, 23691291, 24520419, 22018000, 22018000
- VCAM1 (vascular cell adhesion molecule 1): PMID 20451511, 23933981, 21757893, 23656769, 23656769, 20888423
- VEGFA (vascular endothelial growth factor A): PMID 21741084, 24326154, 23867444, 21939637, 24065093, 24065093
- XBP1P1 (X-box binding protein 1 pseudogene 1): PMID 22628618, 24189472, 21064031, 21179554, 21691070, 21181463
